abnormal muscle precursor cell physiology
Mus musculus (genes given as human orthologs), Harmonizome dataset MPO Gene-Phenotype Associations

anomaly in the function of cells that will develop into muscle cells (Mammalian Phenotype Ontology, MP_0012186)

Link: http://www.informatics.jax.org/searches/Phat.cgi?id=MP:0012186
Set type: phenotype
Association: gene-phenotype associations from phenotyping studies of knockout mice
Measurement: association by various assays depending on phenotype

Genes (8):
- CXCR4 (C-X-C motif chemokine receptor 4)
- GAB1 (GRB2 associated binding protein 1)
- IL6 (interleukin 6)
- LBX1 (ladybird homeobox 1)
- MET (MET proto-oncogene, receptor tyrosine kinase)
- MYF5 (myogenic factor 5)
- PAX3 (paired box 3)
- SIX1 (SIX homeobox 1)
